Paradisaea rubra: curated Gene Ontology annotations
Source: UniProt-GOA
Evidence codes: ISS sequence or structural similarity

mitochondrial inner membrane (cellular component, GO:0005743)
- MT-CYB (Cytochrome b): located in, ISS
